GO term: negative regulation of neural precursor cell proliferation
Species: Mus musculus
Database: Gene Ontology annotations
Description: Any process that stops, prevents, or reduces the frequency, rate or extent of neural precursor cell proliferation.
Identifier: GO:2000178
Parent terms: is a negative regulation of cell population proliferation; is a regulation of neural precursor cell proliferation
Regulates: negatively regulates neural precursor cell proliferation
Child terms with annotated genes: negative regulation of neuroblast proliferation (9); negative regulation of cerebellar granule cell precursor proliferation (2); negative regulation of oligodendrocyte progenitor proliferation (4); negative regulation of cell proliferation in midbrain (1)
Aspect: biological process
Evidence codes: IEA electronic annotation; IGI genetic interaction; IMP mutant phenotype; ISO sequence orthology

Genes annotated directly (17):
- Pde9a (phosphodiesterase 9A): involved in, ISO; IEA
- Spint1 (serine protease inhibitor, Kunitz type 1): involved in, ISO; IEA
- Ilk (integrin linked kinase): acts upstream of or within, IGI with Rsu1 (occurs in dentate gyrus; negatively regulates neural precursor cell proliferation) PMID:24719101; IGI with Rsu1 (occurs in brain subventricular zone; negatively regulates neural precursor cell proliferation) PMID:24719101; IMP (occurs in dentate gyrus; negatively regulates neural precursor cell proliferation) PMID:24719101; IMP (occurs in brain subventricular zone; negatively regulates neural precursor cell proliferation) PMID:24719101
- Lims1 (LIM and senescent cell antigen-like domains 1): acts upstream of or within, IGI with Lims2 (occurs in dentate gyrus; negatively regulates neural precursor cell proliferation) PMID:24719101; IGI with Lims2 (occurs in brain subventricular zone; negatively regulates neural precursor cell proliferation) PMID:24719101 | involved in, IEA
- Shoc2 (Shoc2, leucine rich repeat scaffold protein): involved in, ISO; IEA
- Appl2 (adaptor protein, phosphotyrosine interaction, PH domain and leucine zipper containing 2): involved in, IMP PMID:28965332
- Il1b (interleukin 1 beta): involved in, ISO
- Ccr5 (C-C motif chemokine receptor 5): involved in, ISO
- Pax6 (paired box 6): acts upstream of or within, IMP (negatively regulates neural precursor cell proliferation) PMID:23622063
- Spint2 (serine protease inhibitor, Kunitz type 2): involved in, ISO
- Btg2 (BTG anti-proliferation factor 2): acts upstream of or within, IMP (negatively regulates neural precursor cell proliferation) PMID:20020054
- Lims2 (LIM and senescent cell antigen like domains 2): acts upstream of or within, IGI with Lims1 (occurs in dentate gyrus; negatively regulates neural precursor cell proliferation) PMID:24719101; IGI with Lims1 (occurs in brain subventricular zone; negatively regulates neural precursor cell proliferation) PMID:24719101 | involved in, IEA
- Slc16a2 (solute carrier family 16 (monocarboxylic acid transporters), member 2): acts upstream of, ISO
- Gata2 (GATA binding protein 2): acts upstream of or within, IMP (negatively regulates neural precursor cell proliferation) PMID:16672344; ISO
- Nr2e1 (nuclear receptor subfamily 2, group E, member 1): acts upstream of or within, IMP (negatively regulates neural precursor cell proliferation) PMID:12527005; IMP (negatively regulates neural precursor cell proliferation) PMID:15385616
- Kdm2b (lysine (K)-specific demethylase 2B): involved in, IMP PMID:21220025
- Rapgef1 (Rap guanine nucleotide exchange factor (GEF) 1): acts upstream of or within, IMP (negatively regulates neural precursor cell proliferation) PMID:16858399

Further genes annotated to more specific terms (16):
Cend1 Wnt5a Vax1 Slc6a4 Cd24a Ptn Cntfr Sirt2 Ctnna1 Kctd11 Gdpd2 Bdnf Nf1 Tgfb1 Cntf Trp53
